Set: Human rhinovirus A53 1B (VP2)
Species: Homo sapiens
Database: Enrichr library Virus-Host PPI P-HIPSTer 2020
Set type: human proteins that interact, or are predicted to interact, with a virus or viral protein
Resource: http://phipster.org/

Genes (22):
- APP (amyloid beta precursor protein)
- BAG3 (BAG cochaperone 3)
- BRCA1 (BRCA1 DNA repair associated)
- C4BPA (complement component 4 binding protein alpha)
- CD46 (CD46 molecule)
- CD55 (CD55 molecule (Cromer blood group))
- CSMD3 (CUB and Sushi multiple domains 3)
- CSNK2A1 (casein kinase 2 alpha 1)
- FN1 (fibronectin 1)
- GRB2 (growth factor receptor bound protein 2)
- ICAM1 (intercellular adhesion molecule 1)
- NPM1 (nucleophosmin 1)
- SFN (stratifin)
- SRC (SRC proto-oncogene, non-receptor tyrosine kinase)
- STAT1 (signal transducer and activator of transcription 1)
- SVEP1 (sushi, von Willebrand factor type A, EGF and pentraxin domain containing 1)
- YWHAB (tyrosine 3-monooxygenase/tryptophan 5-monooxygenase activation protein beta)
- YWHAE (tyrosine 3-monooxygenase/tryptophan 5-monooxygenase activation protein epsilon)
- YWHAG (tyrosine 3-monooxygenase/tryptophan 5-monooxygenase activation protein gamma)
- YWHAH (tyrosine 3-monooxygenase/tryptophan 5-monooxygenase activation protein eta)
- YWHAQ (tyrosine 3-monooxygenase/tryptophan 5-monooxygenase activation protein theta)
- YWHAZ (tyrosine 3-monooxygenase/tryptophan 5-monooxygenase activation protein zeta)
